abnormality of the retinal pigment epithelium
Homo sapiens, Harmonizome dataset HPO Gene-Disease Associations

An abnormality of the retinal pigment epithelium. Much of the pigmentary change that occurs in diseases of the retina takes place in the RPE (which is pigmented) rather than in the retina (which is transparent). The main purpose of the RPE is to insulate and support the overlying neural retina. (Human Phenotype Ontology, HP_0008051)

Link: http://compbio.charite.de/hpoweb/showterm?id=HP:0008051
Set type: phenotype
Association: gene-phenotype associations by mapping disease genes to disease phenotypes
Measurement: association by data aggregation

Genes (259):
ABCA4, ABHD12, ADAM9, ADGRV1, AIPL1, AKT1, ALDH3A2, AMACR, APC, APOB, ARL2BP, ARL6, ASPA, ATP1A2, ATP6V0A2, ATXN2, ATXN7, BBIP1, BBS1, BBS10, BBS12, BBS2, BBS4, BBS5, BBS7,
BBS9, BCS1L, BEST1, BLOC1S6, BTD, C1QTNF5, CA4, CACNA1A, CACNA1F, CACNA2D4, CAPN5, CBS, CC2D2A, CDH23, CDH3, CDHR1, CEP164, CEP290, CERKL, CFAP418, CHM, CIB2, CLDN19, CLN3, CLRN1,
CNGA1, CNGB1, CNGB3, CNNM4, COL11A1, COL4A1, COL9A1, COL9A2, COL9A3, COQ2, COX7B, CRB1, CRX, CTNNB1, CTSD, DHDDS, DYNC2H1, DYNC2I1, DYNC2I2, EDN3, EDNRB, EPG5, ERCC1, ERCC2, ERCC5,
ERCC6, ERCC8, EYS, FAM161A, FLCN, FLNB, FLVCR1, FSCN2, FZD4, GATA3, GDF6, GNAT2, GSS, GUCA1A, GUCA1B, GUCY2D, HARS1, HCCS, HGSNAT, IDH3B, IDS, IFT140, IFT172, IFT27, IFT80,
IMPDH1, IMPG1, IMPG2, INVS, IQCB1, JAG1, KCNJ13, KIF11, KIF7, KIZ, KLHL7, LCA5, LRAT, LRP5, LZTFL1, MAK, MCOLN1, MERTK, MFRP, MKKS, MKS1, MT-ATP8, MT-CO1, MT-CO2, MT-CO3,
MT-ND1, MT-ND4, MT-ND5, MT-ND6, MT-TF, MT-TH, MT-TL1, MT-TQ, MT-TS1, MT-TS2, MT-TW, MTTP, MVK, MYO7A, NEK2, NMNAT1, NPHP1, NPHP3, NPHP4, NR2E3, NRL, OCA2, OFD1, OPN1LW, OPN1MW,
PANK2, PAX6, PCARE, PCDH15, PCYT1A, PDE6A, PDE6B, PDE6C, PDE6G, PDZD7, PEPD, PEX1, PEX10, PEX11B, PEX12, PEX13, PEX14, PEX16, PEX19, PEX2, PEX26, PEX3, PEX5, PEX6, PEX7,
PHYH, PIEZO2, PITPNM3, PMM2, PNPLA6, POC1B, PRCD, PROM1, PRPF3, PRPF31, PRPF4, PRPF6, PRPF8, PRPH2, PRRT2, PTEN, RAB18, RAB28, RAB3GAP1, RAB3GAP2, RAX2, RBP3, RD3, RDH12, RGR,
RHO, RIMS1, RLBP1, RMRP, RNF216, ROM1, RP1, RP2, RP9, RPE65, RPGR, RPGRIP1, RPS6KA3, RRM2B, SAG, SCN1A, SDCCAG8, SEMA4A, SLC12A6, SLC19A2, SLC25A15, SLC35A2, SLC45A2, SLC52A2, SLC52A3,
SLC7A14, SNRNP200, SOX10, SPATA7, STUB1, SUMF1, TBC1D20, TMEM98, TNFRSF11B, TOPORS, TREX1, TRIM32, TRIM37, TSC1, TSC2, TSPAN12, TTC21B, TTC8, TTPA, TUB, TUBGCP6, TULP1, TYR, UNC119, USH1C,
USH1G, USH2A, VCAN, VPS13B, WDPCP, WDR19, WHRN, WRN, ZNF513
